Organism: Homo sapiens
Source: miEAA, NPInter precursor

microRNAs (1):
hsa-mir-107

microRNA set: NONHSAG036605
